Phenotype: abnormal telencephalon
Species: Xenopus tropicalis
Database: Xenbase phenotype annotations
Description: Abnormality of telencephalon.
Identifier: XPO:0100559
Synonyms: abnormality of telencephalon

Genes whose perturbation gives this phenotype (1):
- dyrk1a (dual specificity tyrosine-(Y)-phosphorylation regulated kinase 1A): morpholino injection PMID:32467234; CRISPR PMID:32467234
